Dyslipidaemia
Homo sapiens, PanelApp Australia gene panels (green: diagnostic grade; amber: borderline; red: low evidence)

This panel contains genes that cause dyslipidaemia, abnormal amount of lipids (e.g. triglycerides, cholesterol and/or fat phospholipids). It contains all the genes that cause hyperlipidaemias. It was developed for use by the Royal Melbourne Hospital endocrine genetics clinic.

Parent terms: is a Endocrine disorders; Cardiovascular disorders

Genes on the panel (29):
- LDLR (low density lipoprotein receptor): green, (both monoallelic and biallelic; Hypercholesterolemia)
- APOA5 (apolipoprotein A5): green, (both monoallelic and biallelic; Hyperchylomicronemia)
- MTTP (microsomal triglyceride transfer protein): green, (biallelic; Abetalipoproteinemia MIM#200100; Inherited hypolipidaemias) PMID:27604308 PMID:8533758
- CETP (cholesteryl ester transfer protein): amber, (both monoallelic and biallelic; Hyperalphalipoproteinemia MIM#143470; Disorders of high density lipoprotein metabolism) PMID:12070157 PMID:2586614
- CREB3L3 (cAMP responsive element binding protein 3 like 3): green, (monoallelic; Hypertriglyceridaemia-2, MIM#619324) PMID:32580631 PMID:29954705
- LDLRAP1 (low density lipoprotein receptor adaptor protein 1): green, (biallelic; Hypercholesterolemia, familial, 4, MIM# 603813) PMID:4351242
- LMF1 (lipase maturation factor 1): green, (biallelic; Combined lipase deficiency)
- APOE (apolipoprotein E): green, (both monoallelic and biallelic; Sea-blue histiocyte disease, Dysbetalipoproteinemia, familial (Hyperlipoproteinemia), Lipoprotein glomerulopathy)
- GPIHBP1 (glycosylphosphatidylinositol anchored high density lipoprotein binding protein 1): green, (biallelic; Hyperlipoproteinemia, type ID)
- ABCG5 (ATP binding cassette subfamily G member 5): green, (biallelic; Sitosterolaemia 2, MIM# 618666)
- ALMS1 (ALMS1 centrosome and basal body associated protein): green, (biallelic; Alstrom syndrome)
- APOB (apolipoprotein B): green, (both monoallelic and biallelic; Hypobetalipoproteinemia, Hypercholesterolemia)
- ABCG8 (ATP binding cassette subfamily G member 8): green, (biallelic; Sitosterolemia)
- LIPC (lipase C, hepatic type): green, (both monoallelic and biallelic; Hepatic lipase deficiency MIM#614025; Inherited mixed hyperlipidaemias) PMID:1671786 PMID:12777476
- STAP1 (signal transducing adaptor family member 1): red, (monoallelic; Familial hypercholesterolemia MONDO:0005439) PMID:31809983 PMID:31996024
- SAR1B (secretion associated Ras related GTPase 1B): green, (biallelic; Chylomicron retention disease, MIM# 246700) PMID:12692552
- LPL (lipoprotein lipase): green, (both monoallelic and biallelic; Lipoprotein lipase deficiency, Hyperlipoproteinemia, Combined hyperlipidemia, familial)
- LCAT (lecithin-cholesterol acyltransferase): green, (biallelic; Fish-eye disease MIM#136120; Norum disease MIM#245900) PMID:30720493 PMID:6624548
- PNLIP (pancreatic lipase): green, (biallelic; Pancreatic lipase deficiency MIM#614338; disorders of lipid and lipoprotein metabolism) PMID:31977950 PMID:25862608
- LIPA (lipase A, lysosomal acid type): green, (biallelic; Wolman disease, Cholesterol ester storage disease)
- APOA1 (apolipoprotein A1): green, (both monoallelic and biallelic; Hypoalphalipoproteinaemia, primary, 2, intermediate, MIM# 619836) PMID:16023124
- ANGPTL3 (angiopoietin like 3): green, (biallelic; Hypobetalipoproteinemia, familial, 2 MIM#605019) PMID:23150577 PMID:20942659
- CELA2A (chymotrypsin like elastase 2A): green, (monoallelic; abdominal obesity-metabolic syndrome 4 MONDO:0032837) PMID:31358993
- APOC3 (apolipoprotein C3): red, (monoallelic; Apolipoprotein C-III deficiency MIM#614028)
- ABCA1 (ATP binding cassette subfamily A member 1): green, (both monoallelic and biallelic; Tangier disease, MIM# 205400; HDL deficiency, familial, 1, MIM# 604091) PMID:10431237 PMID:10431236
- CYP27A1 (cytochrome P450 family 27 subfamily A member 1): green, (biallelic; Cerebrotendinous xanthomatosis MIM#213700) PMID:30720493 PMID:2019602
- APOC2 (apolipoprotein C2): green, (biallelic; Hyperlipoproteinemia, type Ib	MIM#207750) PMID:26044956
- SCARB1 (scavenger receptor class B member 1): amber, (both monoallelic and biallelic; High density lipoprotein cholesterol level QTL6 MIM#610762; Scavenger receptor class B type I deficiency) PMID:21226579 PMID:30720493
- PCSK9 (proprotein convertase subtilisin/kexin type 9): green, (monoallelic; Hypercholesterolemia)
